Organism: Drosophila melanogaster
Source: FlyEnrichr library GO Biological Process GeneRIF Predicted zscore
Set type: genes predicted for the term from their co-expression with genes already linked to it

Genes (89):
Acam, achi, Ack, Atg16, ATP7, bb8, betaTub85D, capu, Cdlc2, CG10298, CG14740, CG33791, chb, cmb, cnn, Cp110, CSN1a, Cul3, CYLD, Diap2, Duba, eIF4E3, ema, Erk7, exu,
GABPI, Gale, garz, hmw, Hsp60C, HtrA2, Idgf3, Kap-alpha1, kat-60L1, kermit, Klp59C, Klp59D, knon, Lasp, Lkb1, lobo, loqs, MCPH1, mfrn, mib2, mil, Mlf, Mst77F, mtsh, Ntf-2r,
Opa1, orb2, Pcyt2, Pen, Pi4KIIalpha, Pkd2, PPP1R15, Prosalpha4T1, Prosalpha6T, ProtB, Prx4, Rhau, rho-7, RhoGEF3, Sac1, SdhB, Sirt2, Sirt4, sra, SREBP, Srpk79D, Strip, tant, Taz, tilB,
topi, Trap1, twin, Ube3a, Ubi-p63E, Ucp4C, Ufd1, Usp47, vis, wash, Wee1, Xbp1, YME1L, yuri

Gene set: mitochondrial fission (GO:0000266)
